Set: clear
Species: Homo sapiens
Database: Harmonizome dataset GeneRIF Biological Term Annotations
Set type: biological term
Association: gene-biological term associations from literature-supported statements describing functions of genes
Measurement: association by literature curation

Genes (533):
ABCB1, ABCF2, ABCG2, ABHD5, ACAT2, ACE, ADCYAP1, ADH1B, ADIPOQ, ADM, ADORA2A, ADRB2, AGMAT, AKT1, AKT2, ALB, ALDH1A1, AMACR, AMOT, ANKS1B, ANXA4, APOE, APOH, APP, AQP1,
AR, ARID1A, ATF1, ATP2C1, AURKA, AXL, BAG1, BAG2, BAG3, BAP1, BAX, BCL2, BCL2L1, BECN1, BIRC5, BIRC7, BMI1, BMP6, BMP7, BMPR2, BNIP3, BRAF, BRCA2, BRK1, BSG,
BUB1, CA9, CACNA1G, CALCRL, CAPN1, CAPN9, CAPNS1, CASP14, CAV1, CBL, CBS, CBX7, CCAR2, CCN3, CCNE1, CD151, CD24, CD276, CD2AP, CD3E, CD44, CD74, CD82, CD99, CDC14B,
CDC25B, CDH1, CDH2, CDKN1B, CDKN2A, CDX2, CEACAM3, CEP290, CETP, CFH, CFTR, CHI3L1, CHRNA3, CHRNG, CHST2, CLCN1, CLDN1, CLDN7, CLU, CMTM3, CNR1, COL18A1, COMT, CR1, CRABP1,
CRB1, CREB1, CRP, CRY2, CRYAB, CSF1R, CST3, CTNNB1, CX3CR1, CXCL12, CXCR3, CXCR4, CYP1A1, CYP21A2, CYP27A1, CYP2A13, CYP2A6, CYP2D6, DAG1, DEFA1, DEFA3, DEFB103B, DEFB4A, DHCR24, DICER1,
DIO1, DLL4, DNM1L, DNMT1, DNMT3A, DOK4, DPYD, DRD2, E2F1, EBP, EDN1, EDN2, EDNRA, EDNRB, EFNB1, EGFR, EGLN1, EGLN2, EGR1, ENG, EPAS1, EPCAM, EPHA1, EPO, EPOR,
ERBB2, ERBB3, ERBB4, ERCC3, ERG, ESM1, ESR1, ESR2, EWSR1, EYA4, F10, F13A1, F3, F5, F8, FADD, FAT1, FBLN5, FBP1, FBXO5, FCGR2A, FCGR3A, FCGRT, FCN2, FDFT1,
FGF21, FGF7, FGFR1, FGFR2, FHIT, FKTN, FLG, FMR1, FN1, FOLR1, FOXA2, FOXM1, FOXP1, FRZB, FSTL1, FTO, GAS6, GATA3, GATA5, GDAP1, GFAP, GHRL, GJA8, GLA, GPC3,
GPX3, GREM1, GSK3A, GSK3B, GSTM1, GSTP1, GSTT1, HAVCR1, HAVCR2, HDAC2, HEPACAM, HGF, HIF1A, HILPDA, HLA-A, HLA-B, HLA-DRB1, HMGB1, HMGN5, HNF1B, HNF4A, HNRNPA1, HOXA10, HOXA5, HPSE,
HSPA1A, HSPB1, HSPD1, HSPH1, HTR2A, IFNL3, IGF1, IGF1R, IGF2, IGF2BP3, IGFBP1, IGFBP3, IHH, IL10, IL17A, IL18R1, IL18RAP, IL1A, IL1B, IL1R1, IL32, IL6, ILK, INHA, INHBA,
INHBB, INS, INSL3, INSR, IRAK4, JAG1, JAK3, JAM3, JUN, KCNJ2, KCNJ5, KCNQ1OT1, KDM5C, KDM6A, KEAP1, KHK, KISS1R, KIT, KLF10, KLF4, KLRD1, KPNA2, KRAS, KRT7, L1RE1,
LAMC2, LCN2, LDHA, LEF1, LGALS3, LNPEP, LONP1, LPA, LRIG1, LRRC3B, MAD2L2, MAFG, MAML1, MAP1LC3A, MAP3K7, MAP3K8, MAPK7, MAPK8, MAPT, MARCO, MBL2, MBP, MC4R, MCL1, MECP2,
MEFV, MET, MGMT, MIF, MIR100, MIR10B, MIR138-1, MIR155, MIR17, MIR187, MIR198, MIR200A, MIR200B, MIR200C, MIR21, MIR210, MIR217, MIR224, MIR23B, MIR27B, MIR30A, MIR34A, MIR590, MIR9-1, MIR9-2,
MIR9-3, MITF, MKI67, MME, MMP1, MMP14, MMP2, MMP9, MOK, MPL, MSH2, MSLN, MST1R, MTHFR, MTOR, MUC1, MUC16, MUC3A, MYC, MYCN, MYH9, NAPSA, NAT2, NDRG2, NES,
NEWENTRY, NF1, NF2, NFE2L2, NFKB1, NGFR, NKX2-1, NNMT, NOD2, NOTCH1, NOTCH4, NPY, NR3C2, NRG1, NSD2, NTRK1, NTRK2, OCLN, OGG1, ORAI1, PARD3, PARK7, PAX2, PAX8, PBRM1,
PDGFRB, PDPN, PECAM1, PER1, PER2, PGR, PGRMC1, PIK3CA, PIN1, PLIN1, PLIN2, PNCK, POFUT4, POLG, POLH, POLR2A, POSTN, POU5F1, POU6F1, PPARG, PPP2CA, PPP2R1A, PRDX3, PREP, PRKAA1,
PRKAB1, PRKACA, PRKAG1, PRKCE, PRKCH, PRKDC, PRNP, PROC, PROM1, PRSS8, PTEN, PTH1R, PTHLH, PTK2, PTK2B, PTPN6, PTPRD, PTTG1, RAN, RASSF1, RB1, RDH12, REEP3, REEP4, RELA,
RHOA, RHOC, RMRP, RNASEL, ROBO2, RORA, RTN3, S100A1, S100A4, S100B, SAV1, SCD, SCNN1B, SCNN1G, SDHB, SDHC, SDHD, SEMA6B, SERPINB2, SERPINE1, SETD2, SFRP1, SIRT1, SLC16A1, SLC16A4,
SLC17A1, SLC22A1, SLC22A2, SLC22A3, SLC2A4, SLC2A5, SLC3A2, SLC45A2, SLC4A4, SLC6A3, SLC6A4, SLC7A5, SMAD3, SMAD4, SMARCA2, SOAT1, SOX4, SP1, SPINT2, SPOP, SPP1, SST, ST14, STAMBP, STAT1,
STK11, STMN1, STMN2, STMN3, STXBP2, SULT1E1, TBXT, TCF7, TCF7L2, TERT, TFE3, TFF3, TFPI, TFPI2, TGFB1, TGFBI, TGFBR2, TGM1, THRA, THRB, TIMP1, TIMP2, TLR2, TLR3, TLR4,
TLR5, TLR7, TLR8, TMPRSS6, TMSB4X, TNC, TNF, TNN, TP53, TP63, TPD52, TRPC3, TRPM4, TSPO, UBE2C, UBIAD1, UGP2, UGT1A1, USH1G, USP7, VCAN, VEGFA, VHL, VKORC1, VWF,
WNK1, WNT7A, WT1, XIAP, XRCC1, YAP1, ZNF148, ZNF217
